Organism: Mus musculus
Source: Alliance of Genome Resources curated wild-type expression
Aspect: anatomical structure

Genes expressed here (9):
- Acta2 (actin alpha 2, smooth muscle, aorta): (TS19, immunohistochemistry) PMID:8905017
- Acvr1 (activin A receptor, type 1): (TS20, RNA in situ) PMID:7577669
- Acvrl1 (activin A receptor, type II-like 1): (TS26, knock-in reporter) PMID:12970115
- Bmx (BMX non-receptor tyrosine kinase): (TS20, RNA in situ) PMID:9323053
- Ccm2 (cerebral cavernous malformation 2): (TS22, RNA in situ) PMID:16455310
- Jag1 (jagged 1): (TS20, RNA in situ) PMID:10556292
- Krit1 (KRIT1, ankyrin repeat containing): (TS22, RNA in situ) PMID:16455310
- Nkx3-1 (NK3 homeobox 1): (TS19, RNA in situ) PMID:10415359
- Pdcd10 (programmed cell death 10): (TS22, RNA in situ) PMID:16455310

Structure: vertebral artery
Identifier: EMAPA:17314
Parent terms: is a artery
